Set: diagnostic
Species: Homo sapiens
Database: Harmonizome dataset GeneRIF Biological Term Annotations
Set type: biological term
Association: gene-biological term associations from literature-supported statements describing functions of genes
Measurement: association by literature curation

Genes (688):
ABCA4 ABHD6 ABL1 ACADVL ACE ACP5 ACVR1 ACVRL1 ADA ADAM12 ADAMTS18 ADAR ADIPOQ ADRB1 AFP AGER AIF1 AJAP1 AKAP4 AKR1B10 AKT1 ALDH1A1 ALDH7A1 ALK ALKBH3
AMACR AMH AMHR2 AMY1A AMY2A ANKRD1 ANKRD2 ANO1 ANPEP ANXA2 APC APCS APEX1 APOA1 APOB APOC1 APOC3 APOE APOH APP AQP4 AQP9 ARHGDIA ARX ASCL1
ASGR1 ASPSCR1 ATP1B2 ATP7B AURKB AVP B2M BCL2 BCR BDNF BIRC5 BMI1 BMP6 BPIFA1 BRAF BRCA1 BTLA C3 C9orf72 CA9 CACNA1C CADM1 CALB2 CALCA CALR
CASP1 CASR CAV1 CCL11 CCL18 CCL5 CCND1 CD14 CD163 CD200 CD200R1 CD27 CD276 CD34 CD4 CD40LG CD44 CD52 CD7 CDH1 CDH17 CDH2 CDH4 CDK4 CDK6
CDKN1A CDKN1C CDKN2A CDR2 CEACAM1 CEACAM5 CEACAM6 CEBPA CEP290 CFH CFTR CGB3 CHD1L CHGA CHI3L1 CHM CHMP2B CHST6 CLDN1 CLDN3 CLDN4 CLDN5 CLDN6 CLDN7 CLN6
CLU COL1A1 COL4A3 COL4A4 COL6A1 COMP CPLANE1 CPM CRABP2 CREB1 CRLF2 CRP CRX CSK CST3 CTNNB1 CTSB CTSL CXCL1 CXCL10 CXCL12 CXCL13 CXCL16 CXCL8 CXCR4
CYP1B1 CYP7B1 DDAH2 DEFA1 DEFA3 DKK1 DKK3 DLD DLL4 DMD DNTT DPP4 DPYD DRD3 DSG3 DTNBP1 DUSP1 EBAG9 ECD ECM1 EDN1 EFNB1 EGFR ELAVL1 EML4
ENG ENO2 ENPP2 ENTPD5 EOMES EPCAM EPHA3 EPHB6 ERBB2 ERCC1 ERG ESR1 ESR2 ETV6 EXT1 EZR F2 F7 FABP3 FAP FASN FBN1 FBP1 FCGR1A FCRLA
FGA FGF2 FGF21 FGF23 FGFR3 FGFR4 FGG FLT1 FLT3 FMR1 FOLH1 FOXC1 FOXL2 FOXM1 FOXP3 FST FUT4 FZD3 G6PC2 GABRA3 GADD45B GATA3 GC GCG GDF15
GEMIN2 GFAP GFI1 GH1 GHRL GJA1 GJB2 GLI3 GLP1R GLUL GNAS GNB3 GOLM1 GOLPH3 GPBAR1 GPC3 GRN GSTM3 GSTP1 GUCY2F GZMB GZMK H3-3A HAMP HBA1
HBA2 HDAC4 HES7 HEY1 HGF HIF1A HLA-B HLA-DQA1 HLA-DQB1 HLA-DRB1 HLA-G HMGA1 HMGA2 HMGB1 HNF1A HNF1B HNRNPK HOXA9 HOXB13 HP HPX HRAS HS3ST2 HSPB1 HSPBP1
HSPH1 HTR2A ICAM1 ICOS ID3 IDH1 IDH2 IFNAR1 IFNB1 IGF1 IGF2 IGF2BP3 IGFBP2 IGFBP3 IGKC IL10 IL17A IL2RA IL6 ILK INHA INHBA INS IRAK3 IRF8
ITGAE ITGAL ITGAM ITGB2 ITIH4 ITLN1 JAG1 JAK1 JAK2 JAK3 JARID2 JAZF1 JUN JUP KCNC3 KCNH1 KCNQ1 KDR KIT KLK14 KLK3 KLK8 KPNA2 KRAS KRT17
KRT18 KRT19 KRT20 KRT7 KRT8 KRT9 L1CAM LBP LCN2 LDHA LDHC LDLR LEF1 LEP LEPQTL1 LGALS1 LGALS13 LGALS3 LIN28A LITAF LLGL2 LMO2 LOX LOXL2 LRP1
LRRK2 LUM LYPD3 MACC1 MACROH2A1 MAF MAGEA1 MAGEA11 MAGEA12 MAGEA2 MAGEA3 MAGEA4 MAGEA5P MAGEA6 MALAT1 MAML2 MAP1LC3A MAP2 MAPT MB MBL2 MDK MDM2 MGMT MICA
MIF MIR107 MIR10A MIR124-1 MIR124-2 MIR124-3 MIR129-2 MIR1322 MIR133A1 MIR139 MIR142 MIR143 MIR144 MIR145 MIR146A MIR148B MIR150 MIR155 MIR16-1 MIR181A1 MIR195 MIR196A1 MIR196A2 MIR200C MIR203A
MIR205 MIR21 MIR211 MIR214 MIR217 MIR222 MIR223 MIR23A MIR2909 MIR29A MIR31 MIR326 MIR34A MIR421 MIR497 MIR499A MIR502 MIR508 MIR509-3 MIR638 MIR663A MKI67 MLANA MLH1 MME
MMP13 MMP2 MMP3 MMP7 MMP9 MNDA MPL MPZ MSH6 MSLN MTHFR MTOR MUC1 MUC16 MUC3A MYB MYC MYD88 MYLKP1 MYOD1 MYOG NAGLU NAPSA NCAM1 NCOA2
NDRG1 NDRG2 NDUFS2 NEFH NEFL NES NEWENTRY NF1 NHERF1 NKX2-1 NKX3-1 NLRP5 NOTCH1 NPM1 NPPA NPPB NPTX2 NQO1 NR4A3 NR5A1 NSD1 NTN1 NTRK2 NTRK3 OLR1
OSMR OTX2 PAX2 PAX3 PAX5 PAX6 PAX8 PBK PCA3 PCDH10 PCLAF PCSK9 PDCD4 PDGFA PDGFRA PFN1 PHB1 PHLPP1 PIK3CA PIN1 PITX2 PKM PLA2G4C PLA2R1 PLAU
PLG PLS3 PLSCR1 PLXDC1 PMF1 POFUT1 PON1 POU4F2 PPT1 PPY PRF1 PRKAR1A PRKCQ PRNP PROM1 PROX1 PROZ PRSS2 PRUNE2 PSMB11 PTEN PTGDS PTGS2 PTMA PTPRC
PTTG1 PTX3 PVALB RAF1 RARB RASSF1 RBP4 RBPMS2 REEP6 REG1B RELA RELN RET RETN RGS10 RGS17 RHEB RHOV RNF43 RNU2-1 ROR1 RPL39L RPLP0 RPLP1 RPLP2
RPS12 RRM2B RTN4 RUNX3 RYR1 S100A11 S100A4 S100A8 S100A9 S100B S100P SACK1A SAFB SALL4 SATB2 SCGB2A1 SDHB SELP SEMG1 SERPINA1 SERPINB8 SERPINF2 SFTPD SGSH SHANK3
SHBG SHOX2 SLC22A4 SLC25A13 SLC26A4 SLC2A1 SLC30A8 SLC4A1 SLC5A5 SLC6A8 SMAD1 SMARCB1 SMN1 SMTN SNCA SNCG SORL1 SOX1 SOX10 SOX11 SOX6 SPAG16 SPAG9 SPINK7 SPOCK1
SPON1 SPP1 SPRED1 SQSTM1 SRC SRCIN1 SRRT SRSF2 STEAP2 STK11 STXBP1 SUZ12 SYCN TAGLN TBP TBXT TCF3 TCL1A TCN2 TERC TERF1 TERT TEX101 TF TFAP2A
TFE3 TFEB TFF3 TFRC TG TGFB1 TGM1 THY1 TIMP1 TIMP2 TJP2 TLE1 TLR2 TLR3 TLR4 TNF TNFRSF14 TNFRSF1A TNFRSF6B TNFRSF8 TNFSF12 TNFSF13 TNFSF9 TNNI3 TNNT2
TNXB TP53 TP63 TPO TPPP TPT1 TRAK1 TREM1 TRIM68 TSHR TTF1 TTR TWIST1 UBD UBE3A URI1 UTS2R VEGFA VEGFC VEGFD VGF VHL VIL1 VIM VPREB3
VPS13B VSIG4 VSNL1 VWA2 VWF WFDC2 WT1 WWOX YWHAB YWHAQ ZAP70 ZCCHC12 ZNF154
